Gene set: mir98
Organism: Homo sapiens
Source: Harmonizome dataset GeneRIF Biological Term Annotations
Set type: biological term
Association: gene-biological term associations from literature-supported statements describing functions of genes
Measurement: association by literature curation
microRNA 98. microRNAs (miRNAs) are short (20-24 nt) non-coding RNAs that are involved in post-transcriptional regulation of gene expression in multicellular organisms by affecting both the stability and translation of mRNAs. miRNAs are transcribed by RNA polymerase II as part of capped and polyadenylated primary transcripts (pri-miRNAs) that can be either protein-coding or non-coding. The primary transcript is cleaved by the Drosha ribonuclease III enzyme to produce an approximately 70-nt stem-loop precursor miRNA (pre-miRNA), which is further cleaved by the cytoplasmic Dicer ribonuclease to generate the mature miRNA and antisense miRNA star (miRNA*) products. The mature miRNA is incorporated into a RNA-induced silencing complex (RISC), which recognizes target mRNAs through imperfect base pairing with the miRNA and most commonly results in translational inhibition or destabilization of the target mRNA. The RefSeq represents the predicted microRNA stem-loop. [provided by RefSeq, Sep 2009] (NCBI Entrez Gene Database, 407054)

Genes (14):
PGRMC1 MIR98 DDX3X IL6 CBL TP53 MMP11 CYP19A1 CISH MIR188 PGR ACVR1B MIR181A1 TIMP3
